Disease: congenital generalized lipodystrophy
Species: Homo sapiens
Database: Rat Genome Database disease ontology annotations
Description: A lipodystrophy that is characterized by extreme scarcity of subcutaneous fat, muscular hypertrophy, fatty liver, hypertriglyceremia and metabolic complications including insulin resistance.
Identifier: DOID:0050585
Synonyms: Berardinelli Seip congenital lipodystrophy; Berardinelli Seip syndrome; Berardinelli syndrome; Brunzell syndrome; Brunzell syndrome (with bone cysts); congenital generalized lipodystrophies
Parent terms: is a autosomal recessive disease; is a physical disorder; is a complete generalized lipodystrophy
Child terms with annotated genes: congenital generalized lipodystrophy type 1 (1); congenital generalized lipodystrophy type 2 (3); congenital generalized lipodystrophy type 3 (1); congenital generalized lipodystrophy type 4 (1); Congenital Generalized Lipodystrophy Type 5 (1); FISCHER-ZIRNSAK PROGEROID SYNDROME (1)
Evidence codes: EXP inferred from experiment; IAGP association of genotype and phenotype; ISO sequence orthology

Genes annotated directly (4):
- AGPAT2 (1-acylglycerol-3-phosphate O-acyltransferase 2): EXP from CTD; IAGP from ClinVar PMID:19226263; ISO PMID:19187773
- BSCL2 (BSCL2 lipid droplet biogenesis associated, seipin): EXP from CTD
- CAVIN1 (caveolae associated protein 1): IAGP from ClinVar
- NBAS (NBAS subunit of NRZ tethering complex): IAGP from ClinVar PMID:25741868

Further genes annotated to more specific terms (5):
- ACTL6B (actin like 6B)
- CAV1 (caveolin 1)
- PCYT1A (phosphate cytidylyltransferase 1A, choline)
- PPARG (peroxisome proliferator activated receptor gamma)
- SUPT7L (SPT7 like, STAGA complex subunit gamma)
